GO term: 'de novo' L-methionine biosynthetic process
Species: Arabidopsis thaliana
Database: Gene Ontology annotations
Description: The chemical reactions and pathways resulting in the formation of L-methionine, the L-enantiomer of (2S)-2-amino-4-(methylsulfanyl)butanoic acid, from simpler components such as L-aspartate or L-homoserine. This process occurs in plants, bacteria, archae and fungi.
Identifier: GO:0071266
Synonyms: 'de novo' L-methionine anabolism; 'de novo' L-methionine biosynthesis; 'de novo' L-methionine formation; 'de novo' L-methionine synthesis
Parent terms: is a L-methionine biosynthetic process
Aspect: biological process
Evidence codes: IDA direct assay; TAS traceable author statement

Genes annotated directly (2):
- CBL (cystathionine beta-lyase): acts upstream of or within, TAS PMID:8541513
- ATMS1 (Cobalamin-independent synthase family protein): involved in, IDA PMID:15024005
